response to progesterone (GO:0032570)
Homo sapiens, miEAA, GO Annotations indirect mature

microRNAs (414):
hsa-miR-548aj-3p, hsa-miR-548ah-3p, hsa-miR-5047, hsa-miR-6760-5p, hsa-miR-6758-5p, hsa-miR-138-5p, hsa-miR-548d-3p, hsa-miR-4441, hsa-miR-6783-5p, hsa-miR-6829-5p, hsa-miR-375-3p, hsa-miR-424-3p, hsa-miR-877-5p, hsa-miR-4446-5p, hsa-miR-548i, hsa-miR-19a-3p, hsa-miR-556-5p, hsa-miR-374b-5p, hsa-miR-1249-5p, hsa-miR-1206, hsa-miR-5009-5p, hsa-miR-4450, hsa-miR-548d-5p, hsa-miR-3161, hsa-miR-17-5p,
hsa-miR-4645-5p, hsa-miR-33a-5p, hsa-miR-548bb-3p, hsa-miR-378c, hsa-miR-20b-5p, hsa-miR-1307-3p, hsa-miR-4692, hsa-miR-4276, hsa-miR-6499-3p, hsa-miR-590-5p, hsa-miR-141-3p, hsa-miR-9500, hsa-miR-5692c, hsa-miR-380-3p, hsa-miR-548au-5p, hsa-miR-744-5p, hsa-miR-3661, hsa-miR-1343-3p, hsa-miR-34c-5p, hsa-miR-3613-3p, hsa-miR-509-3-5p, hsa-miR-3646, hsa-miR-4673, hsa-miR-6127, hsa-miR-4655-5p,
hsa-miR-4637, hsa-miR-200a-3p, hsa-miR-4495, hsa-miR-4756-3p, hsa-miR-6856-5p, hsa-miR-6848-5p, hsa-miR-6129, hsa-miR-193a-3p, hsa-miR-132-3p, hsa-miR-670-3p, hsa-miR-675-5p, hsa-miR-6777-5p, hsa-miR-4796-3p, hsa-miR-3973, hsa-miR-6859-5p, hsa-miR-548aw, hsa-miR-548p, hsa-miR-3159, hsa-miR-6825-5p, hsa-miR-15a-5p, hsa-miR-619-3p, hsa-miR-6741-3p, hsa-miR-2116-3p, hsa-miR-185-3p, hsa-miR-27b-3p,
hsa-miR-361-5p, hsa-miR-548ae-5p, hsa-miR-4791, hsa-miR-195-5p, hsa-miR-3679-3p, hsa-miR-369-3p, hsa-miR-6787-5p, hsa-miR-378b, hsa-miR-4722-5p, hsa-miR-660-3p, hsa-miR-548h-5p, hsa-miR-4739, hsa-let-7i-5p, hsa-miR-21-5p, hsa-miR-203a-3p, hsa-miR-4257, hsa-miR-631, hsa-let-7c-5p, hsa-miR-16-5p, hsa-miR-377-5p, hsa-miR-6834-3p, hsa-miR-4270, hsa-miR-30a-5p, hsa-miR-198, hsa-miR-5007-3p,
hsa-miR-3140-3p, hsa-miR-548av-5p, hsa-miR-4684-3p, hsa-miR-106b-5p, hsa-miR-518a-5p, hsa-miR-5000-3p, hsa-miR-3125, hsa-miR-18b-3p, hsa-miR-548x-3p, hsa-miR-4772-3p, hsa-miR-3163, hsa-miR-98-5p, hsa-miR-519d-3p, hsa-miR-6828-5p, hsa-miR-182-5p, hsa-miR-3916, hsa-miR-424-5p, hsa-miR-4277, hsa-miR-548ab, hsa-miR-6846-5p, hsa-miR-6857-5p, hsa-miR-378i, hsa-miR-509-5p, hsa-miR-548ag, hsa-miR-520h,
hsa-miR-567, hsa-miR-3665, hsa-miR-559, hsa-miR-10a-3p, hsa-miR-1910-3p, hsa-miR-4638-5p, hsa-miR-5193, hsa-miR-3155b, hsa-miR-8058, hsa-miR-514a-3p, hsa-miR-548ay-5p, hsa-miR-6716-5p, hsa-miR-3201, hsa-miR-6815-5p, hsa-let-7d-5p, hsa-miR-8054, hsa-miR-10a-5p, hsa-miR-6867-3p, hsa-miR-6890-3p, hsa-miR-4639-5p, hsa-miR-548ba, hsa-miR-4302, hsa-miR-4691-5p, hsa-miR-4713-5p, hsa-miR-4284,
hsa-miR-335-5p, hsa-miR-5571-5p, hsa-miR-630, hsa-miR-4254, hsa-miR-6826-3p, hsa-miR-6766-5p, hsa-miR-2467-3p, hsa-miR-5003-5p, hsa-miR-6832-3p, hsa-let-7a-5p, hsa-miR-6873-5p, hsa-miR-548k, hsa-miR-4660, hsa-miR-561-5p, hsa-miR-541-5p, hsa-miR-130a-3p, hsa-miR-648, hsa-miR-6852-5p, hsa-miR-6510-5p, hsa-miR-92a-3p, hsa-miR-548w, hsa-miR-7847-3p, hsa-miR-4272, hsa-miR-144-3p, hsa-miR-383-5p,
hsa-miR-873-5p, hsa-miR-218-5p, hsa-miR-145-5p, hsa-miR-374a-5p, hsa-miR-6515-5p, hsa-miR-3529-3p, hsa-miR-491-5p, hsa-miR-548j-3p, hsa-miR-378a-3p, hsa-miR-1224-3p, hsa-miR-4533, hsa-miR-548ar-5p, hsa-miR-7-2-3p, hsa-miR-6797-5p, hsa-miR-574-3p, hsa-miR-599, hsa-miR-124-3p, hsa-miR-27a-3p, hsa-miR-1908-5p, hsa-miR-548l, hsa-miR-510-3p, hsa-miR-378d, hsa-miR-1252-3p, hsa-miR-4747-5p, hsa-miR-155-5p,
hsa-miR-4729, hsa-miR-3612, hsa-miR-4514, hsa-miR-8084, hsa-miR-6742-3p, hsa-miR-378h, hsa-miR-627-3p, hsa-miR-509-3p, hsa-miR-7154-3p, hsa-miR-548ai, hsa-miR-6853-3p, hsa-miR-765, hsa-miR-922, hsa-miR-1184, hsa-miR-1-3p, hsa-miR-3202, hsa-miR-3689d, hsa-miR-185-5p, hsa-miR-137-3p, hsa-miR-26a-5p, hsa-miR-548ak, hsa-miR-6749-3p, hsa-miR-202-3p, hsa-miR-19b-3p, hsa-miR-378e,
hsa-miR-1260a, hsa-miR-324-3p, hsa-miR-6894-5p, hsa-miR-3919, hsa-miR-4710, hsa-miR-125a-3p, hsa-miR-939-3p, hsa-miR-629-3p, hsa-miR-127-5p, hsa-miR-650, hsa-miR-498-5p, hsa-miR-4433b-5p, hsa-miR-24-3p, hsa-miR-153-5p, hsa-miR-199a-5p, hsa-miR-513b-3p, hsa-miR-4468, hsa-miR-103a-3p, hsa-miR-146a-5p, hsa-miR-199a-3p, hsa-miR-548z, hsa-miR-2114-5p, hsa-miR-6827-3p, hsa-miR-548aq-3p, hsa-miR-4528,
hsa-miR-8086, hsa-miR-29b-3p, hsa-miR-3121-3p, hsa-miR-5004-3p, hsa-miR-107, hsa-miR-188-3p, hsa-miR-208a-5p, hsa-miR-1238-3p, hsa-miR-548c-5p, hsa-miR-26a-1-3p, hsa-miR-33b-5p, hsa-miR-3133, hsa-miR-633, hsa-miR-944, hsa-miR-211-3p, hsa-miR-675-3p, hsa-miR-4772-5p, hsa-miR-663a, hsa-miR-6756-5p, hsa-miR-410-3p, hsa-miR-1264, hsa-miR-613, hsa-miR-411-3p, hsa-miR-4490, hsa-miR-506-3p,
hsa-miR-338-5p, hsa-miR-6878-5p, hsa-miR-7854-3p, hsa-miR-548a-5p, hsa-miR-33a-3p, hsa-miR-6838-5p, hsa-miR-4436a, hsa-miR-5692a, hsa-miR-548bb-5p, hsa-miR-4537, hsa-miR-423-5p, hsa-miR-6792-3p, hsa-miR-6865-5p, hsa-miR-6851-5p, hsa-miR-30a-3p, hsa-miR-548ap-5p, hsa-miR-1252-5p, hsa-miR-548j-5p, hsa-miR-106a-5p, hsa-miR-548aq-5p, hsa-miR-196b-5p, hsa-miR-5692b, hsa-miR-455-3p, hsa-miR-3149, hsa-miR-548ad-5p,
hsa-miR-4725-3p, hsa-miR-4458, hsa-miR-6844, hsa-miR-320c, hsa-let-7b-5p, hsa-miR-3690, hsa-miR-186-5p, hsa-miR-1294, hsa-let-7f-5p, hsa-miR-324-5p, hsa-miR-6830-5p, hsa-miR-1244, hsa-miR-340-3p, hsa-miR-6516-5p, hsa-miR-196a-5p, hsa-miR-4271, hsa-miR-378f, hsa-miR-548am-3p, hsa-miR-657, hsa-miR-8066, hsa-miR-1468-3p, hsa-miR-1301-3p, hsa-miR-3609, hsa-miR-548o-5p, hsa-miR-548c-3p,
hsa-miR-7-1-3p, hsa-miR-487b-3p, hsa-miR-206, hsa-miR-548h-3p, hsa-let-7g-5p, hsa-miR-4435, hsa-miR-570-5p, hsa-miR-520g-3p, hsa-miR-5196-5p, hsa-miR-192-5p, hsa-miR-6134, hsa-miR-493-3p, hsa-miR-4476, hsa-miR-297, hsa-miR-4517, hsa-miR-26a-2-3p, hsa-miR-4463, hsa-miR-3155a, hsa-miR-548am-5p, hsa-miR-4756-5p, hsa-miR-527, hsa-miR-208b-5p, hsa-miR-584-3p, hsa-miR-1827, hsa-miR-142-5p,
hsa-miR-3065-5p, hsa-let-7e-5p, hsa-miR-6086, hsa-miR-150-5p, hsa-miR-532-3p, hsa-miR-7-5p, hsa-miR-6133, hsa-miR-5680, hsa-miR-497-5p, hsa-miR-514b-3p, hsa-miR-29a-3p, hsa-miR-138-2-3p, hsa-miR-766-5p, hsa-miR-422a, hsa-miR-1260b, hsa-miR-548b-5p, hsa-miR-379-3p, hsa-miR-93-5p, hsa-miR-92a-2-5p, hsa-miR-122-5p, hsa-miR-26b-5p, hsa-miR-4510, hsa-miR-148a-3p, hsa-miR-23a-5p, hsa-miR-1976,
hsa-miR-20a-5p, hsa-miR-548as-5p, hsa-miR-6511a-5p, hsa-miR-7515, hsa-miR-6783-3p, hsa-miR-1321, hsa-miR-548ac, hsa-miR-4433a-5p, hsa-miR-190a-3p, hsa-miR-6876-5p, hsa-miR-1911-3p, hsa-miR-4530, hsa-miR-6889-5p, hsa-miR-6753-5p, hsa-miR-6780b-5p, hsa-miR-4418, hsa-miR-34b-5p, hsa-miR-211-5p, hsa-miR-6165, hsa-miR-526b-3p, hsa-miR-548y, hsa-miR-449c-3p, hsa-miR-3146, hsa-miR-4500, hsa-miR-548ah-5p,
hsa-miR-548ae-3p, hsa-miR-1205, hsa-miR-6739-3p, hsa-miR-634, hsa-miR-29b-1-5p, hsa-miR-6130, hsa-miR-194-5p, hsa-miR-6754-5p, hsa-miR-1261, hsa-miR-15b-5p, hsa-miR-6733-3p, hsa-miR-23b-5p, hsa-miR-484, hsa-miR-8080
